Organism: Homo sapiens
Source: Harmonizome dataset DisGeNET Gene-Disease Associations
Set type: disease
Association: gene-disease associations curated from genetic association studies
Measurement: genetic association by data aggregation from genome-wide association and other genetic association studies

Genes (16):
- AZIN2 (antizyme inhibitor 2)
- MKI67 (marker of proliferation Ki-67)
- SAG (S-antigen visual arrestin)
- CHRDL2 (chordin like 2)
- DAP (death associated protein)
- OLIG2 (oligodendrocyte transcription factor 2)
- GADL1 (GAD like acidic amino acid decarboxylase 1)
- SYP (synaptophysin)
- INSM1 (INSM transcriptional repressor 1)
- BCL2 (BCL2 apoptosis regulator)
- MIB1 (MIB E3 ubiquitin protein ligase 1)
- CD99 (CD99 molecule (Xg blood group))
- CALB2 (calbindin 2)
- DAPK1 (death associated protein kinase 1)
- NDRG1 (N-myc downstream regulated 1)
- NEUROD4 (neuronal differentiation 4)

Gene list: Central Neurocytoma
Link: https://www.disgenet.org/browser/0/1/0/C0206719
